# type II interferon receptor binding

Organism: Macaca mulatta
Source: Gene Ontology annotations
Aspect: molecular function
Evidence codes: IEA electronic annotation

Binding to a type II interferon receptor. Type II interferon is also known as interferon-gamma.

Genes annotated directly (1):
- IFNG (interferon gamma): enables, IEA

Identifier: GO:0005133
Synonyms: interferon-gamma receptor binding
Parent terms: is a cytokine receptor binding
